protein N-terminal-serine acetyltransferase activity
Escherichia coli K-12, Gene Ontology annotations

Catalysis of the reaction: acetyl-CoA + N-terminal L-seryl-[protein] = CoA + H+ + N-terminal Nalpha-acetyl-L-seryl-[protein].

Identifier: GO:1990189
Synonyms: peptide-serine-alpha-N-acetyltransferase activity
Parent terms: is a protein-N-terminal amino-acid acetyltransferase activity
Aspect: molecular function
Evidence codes: IBA biological aspect of ancestor; IDA direct assay; IEA electronic annotation

Genes annotated directly (2):
- rimJ (ribosomal-protein-S5-alanine N-acetyltransferase): enables, IDA PMID:29221124
- rimL (ribosomal-protein-L12-serine N-acetyltransferase): enables, IDA PMID:17445774; IBA; IEA
